Organism: Mus musculus
Source: Gene Ontology annotations
Aspect: cellular component
Evidence codes: IEA electronic annotation

Genes annotated directly (1):
- Dapk2 (death-associated protein kinase 2): located in, IEA

GO term: autophagosome lumen
The volume enclosed within the autophagosome double-membrane.
Identifier: GO:0034423
Synonyms: autophagic vacuole lumen
Parent terms: is a vacuolar lumen; part of autophagosome
